# pneumocystosis

Organism: Caenorhabditis elegans
Source: Alliance of Genome Resources disease annotations
Evidence codes: IEA electronic annotation

An opportunistic mycosis that is located in lungs, but can also occur in eyes, ears, skin, thyroid, pituitary, palate, parathyroid, esophagus, pleura, heart, liver, spleen, small intestine, adrenals, kidneys, bone marrow, and lymph nodes, has material basis in Pneumocystis jirovecii that effects interstitial and alveolar tissues and has symptom nonproductive cough, has symptom shortness of breath, and has symptom fever.

Associated genes (3):
- cnp-2 (Calcineurin-interacting protein 2): marker via orthology, IEA based on MUC1 (Hsa)
- odc-1 (Ornithine decarboxylase): marker via orthology, IEA based on Azin1 (Rno)
- Y46B2A.3 (Fibrinogen C-terminal domain-containing protein): marker via orthology, IEA based on MUC1 (Hsa)

Identifier: DOID:11339
Synonyms: Pneumocystis carinii Pneumonia; Pneumocystis jirovecii pneumonia; Pneumocystis pneumonia; Pneumocystis Pneumonias; Pneumocystoses; Pneumocystosis pneumonia
Parent terms: is a opportunistic mycosis; is a pneumonia; is a Fungal Lung Diseases; is a Pneumocystis Infections
